ABC-type D-ribose transporter activity
Escherichia coli K-12, Gene Ontology annotations

Enables the transfer of a solute or solutes from one side of a membrane to the other according to the reaction: ATP + H2O + D-ribose(out) = ADP + phosphate + D-ribose(in).

Identifier: GO:0015611
Parent terms: is a ABC-type monosaccharide transporter activity; is a D-ribose transmembrane transporter activity
Aspect: molecular function
Evidence codes: IEA electronic annotation; NAS non-traceable author statement

Genes annotated directly (1):
- rbsA (ribose ABC transporter ATP binding subunit): enables, IEA

Complexes and other annotated entities (1):
- D-allose ABC transporter complex: enables, NAS PMID:9401019
